Organism: Rattus norvegicus
Source: Gene Ontology annotations
Aspect: biological process
Evidence codes: IBA biological aspect of ancestor; IDA direct assay; IEA electronic annotation; ISO sequence orthology; ISS sequence or structural similarity

Genes annotated directly (8):
- Acox2 (acyl-CoA oxidase 2): involved in, IDA PMID:1400324; IEA; IBA; ISO
- Hsd17b4 (hydroxysteroid (17-beta) dehydrogenase 4): involved in, ISO
- Acaa1b (acetyl-Coenzyme A acyltransferase 1B): involved in, IEA; ISO
- Acaa1a (acetyl-CoA acyltransferase 1A): involved in, IEA
- Acox1 (acyl-CoA oxidase 1): involved in, IDA PMID:1400324; IEA; IBA; ISO
- Crat (carnitine O-acetyltransferase): involved in, ISS; IEA; ISO
- Acox3 (acyl-CoA oxidase 3, pristanoyl): involved in, IDA PMID:1400324; IDA PMID:8026493; IDA PMID:8654595; IEA; 1 more
- Ehhadh (enoyl-CoA hydratase and 3-hydroxyacyl CoA dehydrogenase): involved in, IEA; ISO

GO term: fatty acid beta-oxidation using acyl-CoA oxidase
A fatty acid beta-oxidation pathway in which the initial step, which converts an acyl-CoA to a trans-2-enoyl-CoA, is catalyzed by acyl-CoA oxidase; the electrons removed by oxidation pass directly to oxygen and produce hydrogen peroxide, which is cleaved by peroxisomal catalases. Fatty acid beta-oxidation begins with the addition of coenzyme A to a fatty acid, and ends when only two or three carbons remain (as acetyl-CoA or propionyl-CoA respectively).
Identifier: GO:0033540
Parent terms: is a fatty acid beta-oxidation
